Organism: Sus scrofa
Source: Gene Ontology annotations
Aspect: biological process
Evidence codes: IEA electronic annotation

Genes annotated directly (2):
- BST1 (bone marrow stromal cell antigen 1): involved in, IEA
- JAM3 (junctional adhesion molecule 3): involved in, IEA

Further genes annotated to more specific terms (15):
- C3AR1 (complement C3a receptor 1)
- C5AR1 (complement C5a receptor 1)
- C5AR2 (complement C5a receptor 2)
- CCL19 (C-C motif chemokine ligand 19)
- CD74 (CD74 molecule)
- DPP4 (dipeptidyl peptidase 4)
- FGD4 (FYVE, RhoGEF and PH domain containing 4)
- IL23A (interleukin 23 subunit alpha)
- MCU (mitochondrial calcium uniporter)
- MDK (midkine)
- MOSPD2 (motile sperm domain containing 2)
- PERP (p53 apoptosis effector related to PMP22)
- SLIT2 (slit guidance ligand 2)
- TNFAIP6 (TNF alpha induced protein 6)
- XCL1 (chemokine (C motif) ligand 1)

GO term: regulation of neutrophil chemotaxis
Any process that modulates the frequency, rate, or extent of neutrophil chemotaxis. Neutrophil chemotaxis is the directed movement of a neutrophil cell, the most numerous polymorphonuclear leukocyte found in the blood, in response to an external stimulus, usually an infection or wounding.
Identifier: GO:0090022
Parent terms: is a regulation of granulocyte chemotaxis; is a regulation of neutrophil migration
Regulates: regulates neutrophil chemotaxis
Child terms with annotated genes: positive regulation of neutrophil chemotaxis (11); negative regulation of neutrophil chemotaxis (4)
